# COLO704

Organism: Homo sapiens
Source: Harmonizome dataset CCLE Cell Line Gene Expression Profiles
Set type: cell line
Association: gene-cell line associations by differential expression of gene across cell lines
Measurement: gene expression by microarray

High expression (603):
C1QA, ONECUT1, ST6GALNAC5, SLC6A5, LHX4, ARL6, LPGAT1, GTF2I, BSG, FIZ1, FBXO10, NEK2, TIMM17A, CDKL5, CPLX3, TPH1, PPEF1, RP1L1, RP1, NRL, CPNE6, CABP5, RCVRN, PLPPR5, RS1,
SYP, SMC1A, C7orf33, ATP1A3, GNGT1, MAK, EPHA8, INSM2, OTX2, PIWIL2, IPO9, TADA1, ATP1B2, ASPM, UBE2T, PIN1, ZNF625, SAAL1, BTRC, NUP133, PRMT1, GNB5, RXRG, ADCK1, NDUFAF5,
CAMTA1, RCOR2, PDC, GNRHR, IMPG2, KLHDC8A, TPR, ARR3, SLC29A4, PPP5C, IGSF21, SUGP1, PCBP4, TSPAN9, ZNF90, MMD2, SNHG9, DUSP7, TUBB4B, NLK, TAL2, ENTREP3, R3HCC1, MUM1, SERGEF,
KCNJ4, MCC, FAIM, ACTL6B, CSPG5, CCDC141, PTPN13, TMCC2, ESRRG, TBR1, GNB3, AIPL1, CRX, DAB1, SIX6, ZNF649, FLVCR1, GNAT2, INTS7, NKX6-1, BTBD8, OTX2-AS1, HSDL1, GABRG2, ROM1,
DDX39A, SLC1A2, PIP5K1A, WASF3, TRIR, RBP7, FSD1L, B3GALNT2, NDUFB8, USP49, KLHL32, LHFPL3, RD3, SEL1L2, EML5, AANAT, ZNF398, MTFR1, RIPPLY2, LSM4, ZFPM2, ZNF695, ISL2, LMO1, ADGRB3,
SENP7, GAMT, PRDX2, CCSAP, LOC100507534, JAM3, ZNF155, AGAP1, UBE2V2, APLP1, SYNJ1, FSTL5, RAP1GAP2, PCARE, APOBEC2, RBAK, PMF1, NDUFB2, GSG1, ENDOG, ZNF441, SPRTN, INA, MATCAP2, ZNF77,
SLC17A7, SVOP, UQCR11, DHRS7, ADCY1, POLR2E, FOXP2, STX6, SMC3, REC8, PRKAR2A, NAPB, AMER2, CHN2, DOK6, SNCB, DCC, RORB, PHF19, CNTNAP5, FH, SLC16A9, MSI1, RBP3, CPNE9,
CAMSAP2, ADGRV1, TMEM266, MCM4, ABCG4, CCDC124, RUNDC3B, ATOH7, ZBTB18, NDRG3, ZNF473, NEUROD4, CIDEA, ZDHHC22, SYT14, PRPS1L1, MRPL54, SERPINF1, CBLN1, SNRPD2, GPR137C, ATCAY, ETNK2, ZNF428, STMN3,
ICA1L, KIRREL2, PLPPR4, ZNF225, CLPP, CALM3, RAB39A, AKT3, ZNF574, ELSPBP1, CORIN, KATNIP, TMEM260, RABEP1, MGST3, FBXO28, PRMT3, ATG4D, CERS1, LOC100128239, ENSA, ERI3, NOCT, PRPH2, ANKRD46,
PRCC, NPTX2, CACYBP, ILF2, SAT2, MAPK8IP1, ECSIT, PPP4R4, FBL, DEDD, ELOVL2, TTC7B, PDZD9, FXR2, SRSF1, ENO2, SV2A, ZNF576, OTUD6B, ELP1, MAPK8IP2, UCK2, DUS3L, ANO2, FMC1,
THBS3, FUS, NDUFS7, BLMH, TLCD3B, DZANK1, SLF1, TMEM145, NDUFS1, RHOT1, CHTOP, FIMP1, CACNB2, SRP14, RAB28, DTL, DNAL1, PFKM, FAM219B, KCNH6, RHBDL3, FUZ, TAF1C, CELF3, MATK,
REEP4, MRPS14, ITPRIPL1, GDAP1, FUT9, SOX7, PTOV1, MORN2, MEIS2, HPCA, TMEM132E, CASZ1, PPP2R2C, RAD51C, ZNF672, ZNF8, EMILIN3, ADAT3, BRSK2, PIK3R3, GRM2, THBS4, LRFN3, GUCY1A2, ACKR1,
CCNE2, DMAP1, RPGRIP1, ZNF32-AS3, ASNSD1, DUSP26, PSPC1, RADIL, MAST1, GTPBP3, MEX3A, RTBDN, PDE6D, CDH22, GRIP1, NXF1, LRFN1, GADD45GIP1, GLRA2, AMPD3, SNAPC3, DUSP12, PIN4, NPHS1, PAFAH1B3,
SDHC, TMOD2, TTC8, PHTF2, LATS1, NHSL1, TMEM160, SSTR2, LRRC3B, SST, SLC12A5, NEUROD1, DHX9, EDIL3, LOC148709, DBNDD1, HSPA8, NCKAP5, SNAP91, ALKBH4, LRRC57, OLFM1, EID2, GUCA1A, ADD2,
MRPL34, CDKN1C, PIAS4, STXBP5L, CNTNAP2, OTUD7A, GINS3, SH3BP5L, DMAC2, TEX15, SGTA, KIAA0825, PLA2G12B, ZNF620, JMJD6, PLAAT1, CHAF1A, RPS19, HS3ST5, PHYHIPL, NDUFA13, TMEM70, RPAIN, GPR6, URB2,
TP53INP2, BBS5, NUCKS1, LHX3, TEX14, UQCR10, GADD45G, XPO7, OSBP2, DLL3, ACBD6, CITED1, FAM171A2, ZNF30, DDX3X, SAFB2, ZNF527, ISOC1, ZNF324, DHX34, PNMA8A, SAFB, PPFIA2, NDUFA3, KCNK3,
KCNJ11, NDUFAF4, GDAP1L1, UNC13A, HNRNPM, RABIF, LIN7A, DDX49, SLC30A10, TBC1D24, TNNI1, STOX2, ATPAF1, ACTR3B, ARHGDIG, NEIL2, ATP6V1A, PALMD, ZNF540, CTXN1, NONO, WDR18, ATP5MF, CUL1, SDHAF1,
PYY2, LSM7, YLPM1, USP2, LOC100505784, SNTG1, NRXN2, MAP2, LRRC4, USH2A, TAF5L, SEPTIN4, SRSF3, CSNK2A1, LINC00487, PAXIP1, TLE5, FRMPD1, ELFN1, RSBN1L, SNRNP25, MTARC1, IGDCC3, WFDC1, CHGA,
NKX3-2, ROBO1, CDHR1, CCDC82, FBXL15, ZNF324B, TIMM13, CHRNA1, SYT11, LINC02078, KCNRG, TMEM130, POLR3F, CCDC177, PKD2L1, ANP32E, SLC38A3, POLR3K, NDUFB7, AMER3, LINC01816, SMAD9, ZNF385A, OSBPL6, HLCS,
MLLT1, MARK1, KCNJ5, ZNF567, GK5, BSN-DT, CCDC158, VASH2, RRP9, CDK8, BSN, TRMT6, CPLX1, CDK5, FAM161A, ADGRL1, CERS4, SNAP25, NELL1, IL17D, EEF1A2, AP3B2, CADM3, SUPT16H, TRIM9,
ARRB2, DACH1, TOR3A, HNRNPC, TLX2, SCAPER, PAQR9, PHF23, U2AF2, COXFA4, LOC643072, FSD1, NT5C1A, GLYR1, PET100, DHX57, MAP1LC3A, PTMS, CACNA2D1, BAG4, RBM8A, MRM2, COX5A, LOC400794, TEF,
NRTN, FDCSP, FZD3, TIMM44, TMEM169, DPYSL3, SIAH3, LINGO1, HNRNPH1, SCN3B, SYT2, BBS7, NKX2-5, ILF3, POU2F1, ZNF48, POGK, UQCC5, ATP6V0E2, PAXBP1, ACLY, PXMP2, ZNF221, ZNF496, ATP5MC3,
FBLL1, ST8SIA3, MAB21L1, TTLL11, SLC8A2, ABCA4, ASH1L, REEP6, NALF2, CCNF, SEPTIN3, AFF1, ZFYVE9, TBCB, OTP, POLR2I, ZNF257, ZNF780B, NENF, TBCE, CRB1, CHERP, ZNF354C, CDCA2, MTERF2,
VDAC3, SCN4B, ZNF682, RYBP, MRPL18, NELFCD, SNAPIN, KCND2, LRRC49, PDE6H, HSPA4L, GNAZ, ZNF43, IZUMO1, LOC100129620, NDUFA11, ZNF92, ERC2-IT1, DBP, RND2, UBE2M, MIER2, ENKD1, CASKIN1, FOXG1,
GNG4, EML1, SKA2

Low expression (315):
TRIOBP, CTDSP1, HP, SPEF1, DANCR, CCS, XGY2, APOL2, USP46, CASP7, CANT1, CYP2W1, UBE2Z, STX4, TMCO1, WASF2, CCL21, MAPKAPK2, TMEM87B, EPM2AIP1, HLA-F, RSRC1, NADSYN1, H2BC10, MTLN,
TAP2, CCDC93, HLA-J, SNX33, TCIRG1, VGF, IQGAP1, LOC100507516, LTB4R2, GPR55, ASIC4, SHBG, ANXA11, ZBP1, POLD4, ATP6V0E1, ZSCAN1, C16orf78, CYP4F22, TRIM66, H2BC5, EFHD2, DAP, GRM4, RHOG,
MAGT1, HLA-C, LCT, TNFRSF1A, LINC00494, ARAP1, EXOC3, FSCN2, LDAF1, H2BC6, CASP9, SERPINF2, PPP1R12A, LOC100130357, EEF1AKMT3, LINC00851, NLGN3, AAMDC, YBX3, ZNRF4, TMUB2, SP140L, MLH1, SIAH2, RNPEPL1,
CD164, IGHV4-31, CYB561D1, GUCA2A, HLA-B, PPP1R3D, H2BC7, IRX1, FOXO4, GOLGA5, REST, CYBC1, CXCL13, GARIN1B, HOXB-AS3, IBTK, STX7, MS4A6E, PFKFB3, CPA6, CTDSP2, DSC1, DYSF, KRT74, H2BC12,
RIN1, SNRPB2, TMEM134, PLEKHM1, DES, BAIAP3, SPACDR, CLDN14, MYF5, NUDT22, B4GALT1, SLC11A1, ZNF229, MGAT1, WBP1L, RUNX1, CFHR5, LOC100128374, SRD5A2, XRRA1, ELF4, H2BC9, TXNDC9, PIGV, NOD1,
TUBA8, PRSS53, PLSCR2, SERPINA6, ORAI3, LAMP2, S1PR2, PHF11, MAGEB3, PRSS3P2, ZFP36L1, TLN1, ITPRIP, CLIP3, ELMOD3, ADAMTSL5, PSMB8, SP110, MYH9, TMBIM4, KLK3, CYB561A3, CLDN6, MYL12A, XKRX,
ATOSB, IER3, RELL1, MC3R, H6PD, GPR68, EPHB4, GABARAPL1, HADHB, SLC35C1, C1QC, TLR8, GDNF, NEAT1, ARMC5, TLR5, LOC388692, TSGA10, MAN2B2, STAT3, ANKRD27, NCEH1, GINM1, YIPF1, LDLRAP1,
SPINK6, TBC1D22A, MIR23AHG, TREML2, DRP2, TRBV7-8, LINC01554, ERAP1, MMP19, ZNF718, GCC2, METTL27, SLC30A7, AP3B1, EDEM1, RARA, MAGED1, C8orf74, MTRR, SPATA12, RYR2, SMAD3, SFT2D1, PLCZ1, SCAMP2,
PARP10, SVIL, NPC2, SLAMF9, ITFG1, PEG3-AS1, PLCD1, CASP8, MAP3K11, GOLGA3, P2RY12, WDR93, LINC01618, COL13A1, C14orf180, COMP, VPS8, ABTB1, CD40, IL10RB, SEMA5A, OGFOD3, PPP1R11, SLC15A1, SLC2A5,
TNFSF9, P4HA1, CLCN7, IFIH1, IGFBP1, POC1B, BCL2L12, SPRY4, PDCD6, NECAP2, IQCF1, FAM24B, ZFP36, NOTCH1, FLNC, LRG1, OSR1, CD55, ACTN3, DUSP6, ELOVL1, ITGAD, CRYBA4, FAM111A, CASP4,
TEKT3, CFAP65, SLC25A48, MAFF, TEX29, SFTPC, CCR1, THPO, SNHG28, RTL5, UCMA, ZCCHC24, HPDL, SERP1, CCER1, ETS2, GOLGA1, RRAS, USHBP1, SRPRA, IGF1R, MYADML2, ZNF473CR, EPAS1, KIAA1755,
GRAP2, SLC33A1, C6orf15, MICA, COQ10B, FAM20A, CCDC39, EPOR, C1QTNF1, TTYH1, NXPE1, TRIM56, FKBP15, HIP1R, CA9, SPRED2, OR2M4, PDX1, KRT81, A2M, SUN5, MYBPC3, COL1A2, LOC253044, RILP,
GATA2, LASP1, EDEM2, SLC5A12, FLJ30679, PPP3CA-DT, HLA-E, PLEKHN1, FZD10, LTBR, LYPLAL1, S100A11, SUMF2, VCL, IFI35
